# ribosome binding

Organism: Homo sapiens
Source: Harmonizome dataset GO Molecular Function Annotations 2025
Set type: molecular function
Association: gene-molecular function associations from curated gene annotations
Measurement: association by literature curation

Interacting selectively and non-covalently with any part of a ribosome. (Gene Ontology, GO_0043022)

Genes (94):
MAP3K20, ZNF598, ETF1, GTPBP6, ABCE1, USP21, MTRES1, NME1, NOMO2, NOMO3, CPEB1, UQCC5, ERI1, NOMO1, CPEB4, ABCF1, RICTOR, MTIF2, TTC5, MALSU1, NAA10, ERAL1, BAG6, NAA16, SERBP1,
DDX3X, TMEM147, LARP1, UNG, HABP4, IGHMBP2, DHX9, EEF2, NEMF, LTN1, NMD3, NAA15, ANG, MTIF3, SEC61B, RPSA, GEMIN5, SRP72, EIF4H, SBDS, SEC61A1, MAIP1, TMEM223, EFL1, RBM3,
G3BP1, PTCD3, C1QBP, SEC61A2, CPEB2, DNAJC2, SRP68, GUF1, EIF3C, EIF4B, PYM1, EIF2S1, LONP1, DHX29, RACK1, TMCO1, DNPEP, NPM1, SRP19, PELO, ZC3H12A, DHX33, EIF1B, SLFN14, MRRF,
YTHDF1, DAPL1, EIF6, MTRFR, CCDC47, MCTS1, EIF1, MTOR, YTHDF3, SHFL, IFRD2, OXA1L, EIF2A, SLFN12, FMR1, NCLN, CPEB3, CPSF6, SEC61G

Link: http://amigo.geneontology.org/amigo/term/GO:0043022
